HP_OTOSCLEROSIS
Homo sapiens, MSigDB 2026.2.Hs, Human Phenotype Ontology

Otosclerosis. In otosclerosis, a callus of bone accumulates on the stapes creating a partial fixation. This limits the movement of the stapes bone, which results in hearing loss. [https://orcid.org/0000-0002-0736-9199, PMID:15931303]

Exact source: HP:0000362

Members (8):
- COL1A1 (collagen type I alpha 1 chain)
- SMARCA4 (SWI/SNF related BAF chromatin remodeling complex subunit ATPase 4)
- FLT3LG (fms related receptor tyrosine kinase 3 ligand)
- GDF6 (growth differentiation factor 6)
- PSMD12 (proteasome 26S subunit, non-ATPase 12)
- BPTF (bromodomain PHD finger transcription factor)
- FOXL1 (forkhead box L1)
- COL1A2 (collagen type I alpha 2 chain)
